Organism: Homo sapiens
Source: Enrichr library ENCODE Histone Modifications 2015
Set type: genes marked by a histone modification in a cell type, from ChIP-seq
Resource: http://genome.ucsc.edu/ENCODE/downloads.html

Genes (2000):
AADAT AARD AARSD1 AASDH AATF ABAT ABCA3 ABCA5 ABCC4 ABCF3 ABCG4 ABHD11 ABI2 ABTB2 ACACA ACAD11 ACBD4 ACBD6 ACOT1 ACOT13 ACOX3 ACP2 ACSF3 ACSL3 ACTL6A
ACTR3 ACTR5 ACTR6 ACVR1B ADAM15 ADAM23 ADGRG6 ADGRV1 AFG2B AFG3L1P AFG3L2 AGBL3 AGFG1 AGPAT2 AGPAT4 AGTPBP1 AHCYL1 AHR AHSA2P AIFM1 AK2 AKAP7 AKR1B1 AKTIP ALDH2
ALDH5A1 ALG1 ALG12 ALG3 ALKBH4 ALKBH6 ALS2 AMACR AMER2 AMOTL2 AMZ2P1 ANAPC1 ANAPC15 ANKK1 ANKMY2 ANKRD18DP ANKRD24 ANKRD42 ANKRD52 ANKRD54 ANKRD63 ANKRD65 ANO6 ANTXR1 AOX1
AP1AR AP3B2 AP4M1 APAF1 APBB1 APBB1IP APEH APIP APLF APOBEC3C APOOL APPBP2 APRT AQR AREL1 ARFGEF1 ARFGEF2 ARG2 ARHGAP26 ARHGAP31 ARHGAP5 ARHGEF18 ARHGEF9 ARIH1 ARL15
ARL2BP ARL4D ARL6IP1 ARMC1 ARMC2 ARMCX2 ARMCX4 ARPC1B ARPC4 ARPC4-TTLL3 ARPIN ARPIN-AP3S2 ARPP19 ARSD ART5 ARVCF ASAP3 ASB13 ASCC1 ASGR2 ASXL2 ATG16L2 ATG4D ATG7 ATIC
ATP5F1D ATP5MC2 ATP5MC3 ATP5MG ATP5PB ATP6V0B ATP6V1D ATP8B4 ATRIP ATXN7L2 ATXN7L3B AVEN AZIN2 B3GALNT2 B4GALNT1 BABAM2 BAG5 BAX BBS1 BBS2 BBS5 BBS9 BCAS2 BCAS3 BCAS4
BCDIN3D BCL2L2 BCL2L2-PABPN1 BCL6 BCL7C BCO2 BCRP2 BCS1L BDNF-AS BET1 BEX3 BID BIN1 BKGD BLOC1S2 BLVRB BLZF1 BMP3 BMS1P4 BNIP3 BOLA1 BOLA3 BOP1 BORCS8 BORCS8-MEF2B
BPGM BPHL BPNT1 BRD3OS BSCL2 BSN-DT BTBD10 BTBD6 BTD BYSL BZW1 C11ORF48 C11orf52 C11orf58 C11orf65 C15orf40 C17orf75 C1D C1orf115 C1R C20orf96 C2CD3 C2CD4B C2orf68 C3AR1
C3orf52 C3orf62 C3orf80 C5orf63 CA11 CABYR CACTIN CAGE1 CALHM1 CAMK1 CAMK4 CAMKK1 CAMSAP1 CAMTA2 CAND2 CAPG CAPN7 CAPS2 CARD16 CARMIL3 CARS1 CASC2 CASP3 CASTOR3P CATSPER2P1
CBARP CBR1 CBR4 CC2D2B CCAR2 CCDC102B CCDC107 CCDC121 CCDC122 CCDC159 CCDC180 CCDC181 CCDC34 CCDC57 CCDC59 CCDC74B CCDC83 CCDC89 CCDC90B CCDC93 CCDC97 CCNB1IP1 CCNI2 CCS CCT3
CCT5 CCT6A CD160 CD2BP2 CD300C CD33 CD46 CD6 CD70 CDC14A CDC16 CDC25C CDC42EP3 CDC50A CDC5L CDCA5 CDCA7L CDHR1 CDIPT CDK11A CDK11B CDK17 CDK2 CDK4 CDK5R2
CDKL3 CECR3 CENPF CENPO CEP72 CEP78 CEP83 CEP89 CEP95 CERS6 CES4A CFAP251 CFAP298 CFAP57 CFAP68 CFL2 CGN CHAC2 CHD2 CHERP CHIC1 CHIC2 CHLSN CHMP6 CHMP7
CHN1 CHPF2 CHRNB4 CHSY1 CHTF8 CHTOP CIAO1 CIAO3 CIP2A CISH CIT CKAP5 CKMT2 CLASP2 CLASRP CLCN5 CLCN7 CLIP4 CLK1 CLK2 CLNK CLNS1A CLSTN1 CLYBL CMA1
CMPK1 CMTM4 CNDP2 CNIH1 CNKSR1 CNOT11 CNOT4 CNTN4 COA3 COA6 COIL COL24A1 COL4A5 COLGALT2 COMMD1 COMMD10 COMMD4 COMMD9 COPG1 COPZ2 COQ7 COQ9 CORO1B CORO1C COX10
COX7A2 COX8A CPAP CPE CPLANE1 CPQ CPSF1 CPSF2 CPSF3 CRACR2A CRBN CREBBP CREG1 CRELD1 CRTC1 CSF2RA CSGALNACT2 CSNK1D CSRP2 CTNNA1 CTNNBL1 CTNS CTSB CTSF CTU2
CUL9 CWF19L1 CXorf58 CYB561D1 CYB561D2 CYB5A CYB5R3 CYB5R5 CYLD CYP2U1 CYP4V2 CYP51A1 CYTH2 DAB1 DCDC1 DCP1A DCTN4 DCUN1D2 DCXR DDB2 DDOST DDX24 DDX31 DDX47 DDX52
DDX54 DDX55 DDX59 DECR1 DELE1 DEMA1 DENND1C DENND2C DFFB DGAT1 DGCR2 DGCR8 DGKG DHODH DHRS1 DHRS4L2 DHTKD1 DHX15 DHX29 DHX38 DIDO1 DIMT1 DIP2A DIRAS2 DISP2
DISP3 DLST DLX2 DMC1 DMTF1 DMXL2 DNAAF10 DNAAF11 DNAH10 DNAH14 DNAH6 DNAH8 DNAI4 DNAJC11 DNAJC24 DNAJC25 DNAJC25-GNG10 DNAJC30 DNAJC6 DNAJC9 DNAJC9-AS1 DNASE1L1 DNASE1L3 DNMT3A DOLK
DOLPP1 DPAGT1 DPCD DPH2 DPH3 DPM3 DPY19L2 DPY19L4 DPY30 DRC4 DRG1 DSCC1 DSTYK DTX3 DUSP23 DYNLT3 DYTN EAF2 ECHS1 ECM2 EDC4 EDEM3 EFCAB10 EFTUD2 EHD3
EID1 EID3 EIF1B EIF3A EIF3L EIF3M EIF4E1B EIF4EBP2 EIF4ENIF1 EIF5A ELAC1 ELAPOR1 ELMOD2 ELMOD3 ELOVL1 ELP1 ELP3 EMC1 EMC10 EMC7 EMC9 EMG1 EML1 EML5 EMSY
ENDOD1 ENPP5 ENTPD4 EPS15L1 ERBB2 ERBIN ERCC2 ERCC6L ERCC6L2-AS1 ERGIC3 ERICH1 ERMP1 ERV3-1 ETFA ETFBKMT EVI2A EXOC3-AS1 EXOC4 EXOSC1 F2RL1 F8 FADS3 FAH FAHD2A FAM124A
FAM124B FAM13B FAM149B1 FAM171A1 FAM174A FAM181B FAM219A FAM229B FAM32A FANCB FANCF FASTKD2 FASTKD3 FASTKD4 FASTKD5 FAU FAXDC2 FBXL14 FBXL2 FBXL20 FBXL6 FBXL8 FBXO22 FBXO42 FBXO44
FBXO7 FBXW2 FBXW9 FCF1 FCHO1 FCHO2 FCHSD1 FCMR FDPS FEM1C FGD1 FHAD1 FIP1L1 FKTN FLJ33065 FLJ35024 FLJ41941 FLT3LG FLVCR1-DT FNIP2 FOSL2 FOXRED1 FOXRED2 FPGT FPGT-TNNI3K
FRMD8 FRMPD1 FRY FSCN1 FSD1 FSD2 FTSJ1 FUBP1 FYRD1 FZD9 G2E3 G6PC3 GABPB1-IT1 GALNT3 GAPT GARIN2 GARRE1 GATA4 GATC GBGT1 GBP2 GBP5 GCC2 GEMIN2 GEMIN4
GEMIN7 GET4 GFM1 GFOD3P GGPS1 GHRL GINS1 GJB2 GLB1L GLG1 GLT8D2 GMCL1 GNB2 GNL2 GNPDA1 GOLGA3 GOLGA8B GOPC GOT1 GP9 GPA33 GPALPP1 GPAT4 GPATCH3 GPR156
GPR63 GPR87 GPRC5A GPT2 GPX1 GPX3 GPX7 GRHL1 GRINA GRM8 GSEC GSPT2 GSS GSTM2 GSTM4 GTF3C4 GTSE1-DT GTSF1 GUCY2EP GUSBP1 GUSBP5 GXYLT1 GYS1 H2AZ2 H2BC11
H2BC7 H3C12 HACD1 HACE1 HACL2 HARS1 HAUS5 HAUS7 HCFC2 HCK HCLS1 HDAC5 HDHD2 HDHD5-AS1 HEATR1 HEATR5A HEATR6 HECTD4 HELLS HERPUD1 HERPUD2 HEXA HEYL HIBADH HIGD2B
HILPDA HIP1R HIPK1 HLCS HLX HMGCL HMGN2 HNF1B HNRNPAB HOMEZ HOOK1 HPS1 HPS5 HS3ST1 HSD17B11 HSD3B7 HSP90AA1 HSPA14 HSPA6 HSPA9 HSPE1 HSPE1-MOB4 HTR2A HUWE1 HYAL3
HYCC2 ICAM5 ICE2 ID1 IDS IFI27L1 IFI27L2 IFNA14 IFT70A IGBP1 IGF1R IGF2BP1 IK IKZF3 IKZF5 IL11RA IL12RB1 IL13RA1 IL18 IL2RA IL6 IL7R IMPACT INAVA INF2
INPP4B INTS12 INVS IPO11 IQCH IQGAP1 IRAK1 IRF7 IRF8 ISLR ISM1 ISM2 ITCH ITGAL ITGAX ITPR2 ITSN1 IVNS1ABP JAGN1 JMJD8 JPX JTB KANK3 KAT5 KATNIP
KBTBD4 KCNC4 KCNK6 KCNMB3 KCNN2 KCNS1 KCNS3 KCTD13 KCTD14 KCTD16 KCTD19 KCTD20 KCTD5 KDM4A KDM4C KHNYN KIAA0319 KIAA0753 KIAA1191 KIAA1958 KIF17 KIRREL2 KLC3 KLF14 KLF2
KLHDC4 KLHL2 KLHL20 KLHL25 KLHL3 KLHL42 KLRF1 KMT2A KRT18 KRT8 KTN1 KYAT3 L2HGDH LAGE3 LAMA3 LAMTOR4 LAP3 LAYN LCLAT1 LCOR LDHA LDLRAD3 LDOC1 LENG8 LEPROT
LETM1 LGALS2 LILRA1 LIN52 LINC-PINT LINC00115 LINC00339 LINC00472 LINC00954 LINC01530 LINC01590 LINC01816 LINC02909 LINS1 LMAN2 LOC100127983 LOC100128822 LOC100130093 LOC100130890 LOC100130950 LOC100130987 LOC100131434 LOC100132077 LOC100132707 LOC100133091
LOC100270746 LOC100286844 LOC100287015 LOC100288842 LOC100289561 LOC100499484 LOC100505702 LOC100506023 LOC100506207 LOC100506668 LOC100506874 LOC100506930 LOC100507240 LOC100507250 LOC100507495 LOC100507582 LOC100507589 LOC100507600 LOC100630918 LOC100630923 LOC143666 LOC144486 LOC145474 LOC147727 LOC147804
LOC148413 LOC150197 LOC154872 LOC155060 LOC202181 LOC254128 LOC283194 LOC283663 LOC283922 LOC284023 LOC284215 LOC284385 LOC338758 LOC387647 LOC388553 LOC400604 LOC400891 LOC401109 LOC401431 LOC441242 LOC63930 LOC642852 LOC643339 LOC644554 LOC645212
LOC645431 LOC648691 LOC648809 LOC728084 LOC728554 LOC728752 LOC91450 LPCAT3 LRBA LRCH3 LRIF1 LRIG2 LRP10 LRP12 LRRC14B LRRC42 LRRC46 LRRC4C LRRC61 LRRC75B LRRFIP2 LRRIQ3 LSM4 LTBP2 LTBP3
LUC7L3 LUZP1 LYPLA2 LYRM7 LYRM9 LYSET LYSMD2 LYSMD3 MACO1 MACROD1 MAD1L1 MAEA MAGED1 MAK16 MAN1B1 MAN2B2 MANEA MANF MAP3K11 MAP4K1 MAP4K5 MAP7 MAPK1 MAPK11 MARCHF6
MATN3 MAX MB MBD3 MBIP MBOAT2 MBTPS2 MCEE MCM8 MCMDC2 MCTS2 MDH1B MDH2 MDK MDM4 MDN1 MED15 MED17 MED23 MED24 MED27 MED8 MEI1 MEIOC METAP1D
METRN METTL17 METTL22 METTL27 METTL3 MFAP1 MGAT4A MGC16275 MIA2 MIA3 MICOS10 MICOS10-NBL1 MID1IP1 MIDN MIEF1 MIER1 MIGA1 MINDY3 MIR10A MIR1324 MIR3185 MIR31HG MIR3655 MIR365A MIR3714
MIR3928 MIR425 MIR4437 MIR4787 MIR4799 MIR484 MIR628 MIR632 MIR658 MIR718 MIR766 MLF1 MLLT10 MLLT10P1 MMAB MMACHC MMADHC MMP7 MMS19 MNS1 MNT MOB3A MOB4 MOCS2 MOCS3
MON1B MORN1 MORN2 MPHOSPH10 MPHOSPH6 MPST MPV17L MPZL3 MROCKI MRPL10 MRPL14 MRPL16 MRPL17 MRPL33 MRPL49 MRPS10 MRPS14 MRPS15 MRPS26 MRPS5 MRPS7 MRPS9 MRTO4 MS4A15 MS4A4A
MS4A8 MSH2 MSN MT1L MTCH2 MTERF2 MTF1 MTIF2 MTMR14 MTMR9 MTREX MTRF1 MTTP MTX2 MYCBP MYCL MYH10 MYL6B MYO1E MYO5A MYO6 MYPOP MZT1 MZT2B NAA15
NABP1 NAE1 NAP1L2 NAPG NAPSA NARF NAT14 NAT9 NCAPD3 NCAPH2 NCKAP1 NCOA5 NCR1 NCSTN NDE1 NDFIP2 NDOR1 NDUFA12 NDUFA13 NDUFA2 NDUFA3 NDUFAF5 NDUFB3 NDUFB5 NDUFB7
NDUFB9 NECAB3 NEIL2 NEK1 NEK11 NEK4 NEK5 NEK9 NENF NFATC2IP NFKBIZ NFRKB NFXL1 NFYA NGFR NGRN NHLRC1 NIPA1 NIPAL1 NIPSNAP1 NIPSNAP2 NIT1 NKG7 NKTR NLN
NLRP3 NMD3 NME5 NME7 NMUR1 NOAZFP NOD1 NOL3 NOLC1 NOM1 NONO NOXA1 NPLOC4 NPY1R NR1H2 NRXN3 NT5C2 NTHL1 NTPCR NUBPL NUDCD3 NUDT19 NUDT22 NUFIP1 NUGGC
NUP54 OGN OIP5-AS1 OLFML3 OPA3 OR2B6 ORC3 OSGEPL1 OSGIN1 OST4 OSTM1 OTUB2 OTUD6B OTULIN OVCA2 P2RY2 PAAF1 PABIR2 PACS2 PAGR1 PAICS PAK1IP1 PAK4 PALS1 PAN3
PANX1 PAPSS1 PAXX PBRM1 PC PCARE PCBD2 PCDH17 PCDHB14 PCDHB9 PCDHGA1 PCDHGB1 PCDHGB2 PCDHGB3 PCDHGB6 PCDHGC3 PCED1A PCGF3 PCIF1 PCLO PCNT PCSK7 PCYOX1L PDCD1 PDCD11
PDHB PDSS1 PEG10 PELO PEMT PET117 PEX7 PFDN2 PFDN5 PFN2 PGAP3 PGM5 PHAF1 PHF2 PHF23 PHTF2 PI4KA PI4KB PIBF1 PIDD1 PIGC PIGP PIGT PIGX PIH1D1
PILRB PIN1 PIP5K1A PIP5K1B PISD PITHD1 PITPNA PKDCC PKN2 PKP2 PLA2G12A PLAC1 PLAU PLCL1 PLD4 PLEK2 PLEKHA4 PLEKHA8P1 PLEKHB2 PLEKHH1 PLEKHH2 PLOD1 PLPBP PLPP7 PLRG1
PLXNA3 PMEL PMF1 PMF1-BGLAP PMPCB PMS2 PMVK PNPT1 POFUT1 POLA2 POLDIP3 POLL POLR1A POLR1C POLR1H POLR2C POLR3K POMGNT2 POP1 POP4 PORCN PPA1 PPFIA1 PPID PPIL2
PPM1G PPM1J PPP1CA PPP1R15B PPP1R3C PPP2R1A PPP2R3C PPP5C PPP6C PRAME PRDX3 PRELID2 PRKAA1 PRKAR2B PRKRIP1 PRORSD1P PRPF18 PRPF38B PRPF8 PRPS1 PRPSAP2 PRR13 PRR16 PRTFDC1 PSAT1
PSD4 PSKH1 PSMA6 PSMB5 PSMC3IP PSMC5 PSMC6 PSMD12 PSME4 PSMG1 PSMG2 PSMG3 PSMG3-AS1 PSRC1 PTCD3 PTCH2 PTCRA PTGS1 PTPN18 PTPN2 PTPN21 PTPN23 PUM1 PURA PUS7L
PYCR2 PYROXD1 PYROXD2 QARS QDPR QSER1 QTGAL RAB11FIP1 RAB11FIP5 RAB24 RAB27B RAB28 RAB2A RAB2B RAB32 RAB3B RAB3D RAB40C RAB5A RAB5IF RABGAP1 RABGEF1 RABL2B RABL3 RAD21-AS1
RAD51AP2 RAD54L RAD9B RAET1K RALA RANBP2 RAPGEF3 RASA2 RASA4 RASSF6 RB1CC1 RBFA RBL1 RBM12B RBM14 RBM14-RBM4 RBM19 RBM22 RBM23 RBM3 RBM33 RBM34 RBM4 RBM41 RBM5
RBM7 RBMX2 RBMXL1 RCAN1 RCAN3 RCN2 RCSD1 RDH13 RDH14 RDM1 RECQL4 REEP4 RELCH RELL1 RESF1 RETREG1 RETREG3 RETSAT REXO4 RFC1 RFC4 RFT1 RGL1 RGS7 RHBDD2
RHOV RHPN1 RIC3 RIGI RIMKLA RIMKLB RIN1 RLF RMDN3 RMI2 RNASEH2A RNF121 RNF123 RNF150 RNF224 RNF4 RNPS1 RNU11 ROCK1 ROPN1L RPA2 RPAP2 RPGR RPGRIP1 RPL11
RPL14 RPL36 RPL36A RPL36A-HNRNPH2 RPL37 RPL39L RPL6 RPP38 RPRD1B RPS10 RPS10-NUDT3 RPS14 RPS15A RPS20 RPS24 RPUSD4 RREB1 RRP1B RRP36 RSL1D1 RSL24D1 RSPH1 RSPH4A RSPRY1 RSRP1
RTCA RTF2 RTL8A RTL8B RTN1 RUNDC1 RUSC1 RUSC2 RWDD3 RYBP S100Z S1PR4 SACK1H SAE1 SAFB2 SAMM50 SAP30BP SAP30L SARAF SART1 SAYSD1 SC5D SCAF8 SCAMP5 SCD
SCD5 SCFD2 SCML1 SCML4 SCN3A SDAD1 SDHAF4 SDHAP2 SDHAP3 SDHC SDR39U1 SDR42E1 SEC11C SEC14L2 SEC23A SEC31A SEMA3A SEMA3G SEMA4F SENP5 SEPSECS SEPTIN7P2 SEPTIN8 SERHL2 SERINC1
SETD6 SETDB1 SFRP4 SGMS1 SH2D5 SH3BP1 SH3BP5 SH3GL3 SH3PXD2B SHARPIN SHISA5 SHQ1 SIAH2 SIGMAR1 SIRAL1 SIRT5 SKIC8 SKP2 SLA2 SLAMF8 SLC14A2 SLC16A3 SLC16A5 SLC18B1 SLC25A11
SLC25A3 SLC25A33 SLC25A4 SLC26A6 SLC2A1 SLC2A6 SLC30A1 SLC30A9 SLC35B2 SLC35E3 SLC38A9 SLC39A1 SLC39A14 SLC39A6 SLC40A1 SLC4A11 SLC5A6 SLC66A1 SLC67A2 SLC7A5P2 SLC9C1 SLTM SLX9 SMAD2 SMAP2
SMARCD1 SMC2 SMC3 SMIM10 SMIM11 SMIM12 SMIM20 SMS SMYD4 SNAI2 SNHG15 SNHG6 SNHG8 SNORA17A SNORA78 SNORD25 SNRNP27 SNRPA SNRPB SNTA1 SNX17 SNX24 SNX30 SNX8 SOCS5
SP2 SPA17 SPAG5 SPATA20 SPATA24 SPATC1 SPC25 SPCS1 SPDYA SPHK1 SPIN1 SPIRE1 SPMIP3 SPNS3 SPRING1 SPRYD3 SPTSSA SPTY2D1 SRP19 SRP68 SRP72 SRPRA SRRT SRSF5 SRSF7
SRXN1 SSR3 SSRP1 SSU72 ST13 ST3GAL4 ST6GALNAC3 ST8SIA6 STAG3L3 STAM STARD7 STAT5B STEEP1 STK11IP STK26 STK38L STOML2 STPG1 STRA8 STRIP2 STUB1 STX12 STX18 STX3 STXBP2
STXBP3 SUCLG1 SUCLG2 SULT1A1 SUMF2 SUMO1 SUOX SUPT20H SUPT5H SYCE2 SYNJ2 SYT9 TAB1 TADA1 TAF13 TAF1A TAF1C TAF2 TAF3 TAF6L TAF9B TAFAZZIN TAGAP TAMM41 TAOK2
TAPT1 TASP1 TATDN1 TBC1D10C TBC1D15 TBC1D20 TBC1D22A TBC1D9 TBK1 TBX1 TCF7 TCTN3 TDG TEF TEKT4P2 TELO2 TEN1 TEN1-CDK3 TENT2 TENT5B TENT5C TEP1 TERF1 TESMIN TET1
TEX10 TFIP11 TGFA TGIF1 TGIF2 THAP8 THOC2 THOC6 THUMPD3 THYN1 TICAM2 TIGD7 TIMM44 TIMM8B TIMP1 TIRAP TJAP1 TLCD2 TLE5 TLK1 TLNRD1 TM2D1 TMBIM6 TMED10 TMED2
TMED7 TMED7-TICAM2 TMED9 TMEM106B TMEM11 TMEM117 TMEM143 TMEM158 TMEM161A TMEM168 TMEM169 TMEM175 TMEM18 TMEM184B TMEM184C TMEM185A TMEM185B TMEM203 TMEM214 TMEM216 TMEM223 TMEM229B TMEM230 TMEM248 TMEM25
TMEM253 TMEM255B TMEM35A TMEM39B TMEM41A TMEM44 TMEM59 TMEM74 TMEM86A TMEM9 TMEM9B TMPPE TMT1A TMUB2 TNFAIP1 TNFRSF13C TNFRSF1A TNFRSF1B TNIP2 TNRC6B TOB2P1 TOGARAM1 TOM1L2 TOMM7 TONSL
TOP3A TOR1A TP53 TP53BP2 TPP1 TPRA1 TPRG1L TPRKB TRABD TRADD TRAF3IP2-AS1 TRAFD1 TRAPPC6B TRIAP1 TRIM33 TRIM35 TRIM4 TRIM59 TRIM6-TRIM34 TRIM61 TRIM7 TRIO TRMT2A TRMT44 TRNAU1AP
TRNT1 TRPT1 TSEN2 TSG101 TSHZ2 TSKU TSLIG2 TSN TSPAN1 TSPYL4 TSR3 TTBK2 TTC14 TTC27 TTC38 TTC4 TTC8 TUBA8 TUBB2A TUBB4A TUBD1 TUBGCP4 TUFT1 TUSC2 TUT4
TUT7 TWF1 TXLNA TXN2 TXNDC16 TXNDC17 TXNL1 UAP1L1 UBA52 UBA6 UBA7 UBAP1 UBE2A UBE2D3 UBE2E2 UBE2G2 UBE2K UBE2V2 UBE3B UBE3C UBE4A UBE4B UBFD1 UBN2 UBOX5
UBP1 UBQLN2 UBR1 UBR7 UBXN6 UEVLD UFL1 UGDH ULBP2 ULBP3 ULK1 UNC50 UNK UPF1 UQCC1 UQCRFS1 USP10 USP18 USP19 USP2 USP28 USP49 UTP14A UTP20 UTP3
UTP4 VAC14 VAPA VAPB VCPIP1 VPS13B VPS13C VPS16 VPS33A VPS35L VPS39 VPS51 VPS72 VRK3 VTI1A VTI1B VWA3B VWA8 WAC WASF3 WASHC2EP WDR19 WDR27 WDR3 WDR36
WDR45 WDR48 WDR54 WDR55 WDR5B WDR6 WDSUB1 WTAP WWC2 WWTR1-AS1 XAB2 XK XKR8 XPO4 XRCC1 XRN2 YAE1 YAP1 YBEY YIPF2 YIPF4 YIPF6 YJU2B YPEL3 YTHDF1
YTHDF2 YWHAE ZBBX ZBED5 ZBED8L ZBP1 ZBTB25 ZBTB26 ZBTB35 ZBTB40 ZCCHC17 ZDHHC1 ZDHHC3 ZFAND2B ZFP3 ZFP30 ZFP36L1 ZFP37 ZFP82 ZFTA ZFYVE16 ZG16B ZHX2 ZMAT2 ZMYM4
ZNF107 ZNF112 ZNF121 ZNF136 ZNF14 ZNF140 ZNF16 ZNF169 ZNF17 ZNF180 ZNF182 ZNF207 ZNF212 ZNF214 ZNF221 ZNF222 ZNF225 ZNF226 ZNF229 ZNF230 ZNF234 ZNF252P-AS1 ZNF266 ZNF268 ZNF273
ZNF286B ZNF300 ZNF321P ZNF334 ZNF337 ZNF33A ZNF35 ZNF350 ZNF362 ZNF382 ZNF394 ZNF408 ZNF410 ZNF426 ZNF429 ZNF438 ZNF45 ZNF461 ZNF468 ZNF470 ZNF48 ZNF490 ZNF502 ZNF511 ZNF514
ZNF525 ZNF527 ZNF528 ZNF529 ZNF551 ZNF552 ZNF566 ZNF571 ZNF586 ZNF611 ZNF615 ZNF619 ZNF625 ZNF625-ZNF20 ZNF627 ZNF669 ZNF670 ZNF670-ZNF695 ZNF671 ZNF672 ZNF69 ZNF696 ZNF706 ZNF709 ZNF71
ZNF717 ZNF749 ZNF76 ZNF761 ZNF772 ZNF774 ZNF783 ZNF804A ZNF805 ZNF813 ZNF83 ZNF833P ZNF84 ZNF841 ZNF845 ZNF875 ZNG1E ZNHIT6 ZRANB3 ZSCAN12 ZSCAN16 ZSCAN26 ZSWIM3 ZSWIM5 ZUP1

Gene set: H2AFZ GM12878 hg19
